Organism: Rattus norvegicus
Source: Rat Genome Database disease ontology annotations
Evidence codes: ISO sequence orthology

Genes annotated directly (87):
- Abcb1a (ATP binding cassette subfamily B member 1A): ISO PMID:22223515
- Adrb2 (adrenoceptor beta 2): susceptibility, ISO PMID:17621827
- Aire (autoimmune regulator): ISO from ClinVar PMID:25741868
- Alox12 (arachidonate 12-lipoxygenase, 12S type): ISO PMID:20554417
- Alox15 (arachidonate 15-lipoxygenase): ISO PMID:20554417; ISO from CTD PMID:30643255
- Alox5 (arachidonate 5-lipoxygenase): ISO PMID:15940133
- Ang (angiogenin): ISO PMID:21711968
- Anxa1 (annexin A1): ISO PMID:20549082
- Bdnf (brain-derived neurotrophic factor): ISO PMID:19958603
- Cat (catalase): ISO PMID:16287205
- Ccl1 (C-C motif chemokine ligand 1): ISO PMID:20598643
- Ccl11 (C-C motif chemokine ligand 11): ISO PMID:10415058
- Ccl2 (C-C motif chemokine ligand 2): ISO PMID:22287435
- Ccl20 (C-C motif chemokine ligand 20): ISO PMID:19027509; ISO PMID:22287435
- Ccl24 (C-C motif chemokine ligand 24): ISO PMID:10415058
- Ccl26 (C-C motif chemokine ligand 26): ISO PMID:21303604
- Ccr2 (C-C motif chemokine receptor 2): ISO PMID:22287435
- Ccr6 (C-C motif chemokine receptor 6): ISO PMID:22287435
- Cftr (CF transmembrane conductance regulator): ISO from ClinVar PMID:11186891
- Chia (chitinase, acidic): ISO PMID:16871939; ISO PMID:19786213; ISO PMID:21711963
- Chit1 (chitinase 1): ISO PMID:19786213; ISO PMID:21711963
- Crlf2 (cytokine receptor-like factor 2): ISO PMID:20924287
- Cxcl1 (C-X-C motif chemokine ligand 1): ISO PMID:19178793
- Cxcl3 (C-X-C motif chemokine ligand 3): ISO PMID:19178793
- Cysltr1 (cysteinyl leukotriene receptor 1): ISO PMID:11591188; ISO PMID:16689996; ISO PMID:16739673
- Dnah1 (dynein, axonemal, heavy chain 1): ISO from ClinVar PMID:25741868
- Dnah11 (dynein, axonemal, heavy chain 11): ISO from ClinVar PMID:25741868
- Dnah5 (dynein, axonemal, heavy chain 5): ISO from ClinVar PMID:25741868
- Egr1 (early growth response 1): ISO PMID:19158123
- Fas (Fas cell surface death receptor): ISO PMID:15283292
- Fgf1 (fibroblast growth factor 1): ISO PMID:16720444
- Fgf2 (fibroblast growth factor 2): ISO PMID:16720444
- Gstm1 (glutathione S-transferase mu 1): ISO PMID:16550944
- Gstt1 (glutathione S-transferase theta 1): ISO PMID:19701760
- Hgf (hepatocyte growth factor): ISO PMID:16982975
- Icam1 (intercellular adhesion molecule 1): ISO PMID:11593541
- Ifng (interferon gamma): ISO PMID:9149164
- Igf1 (insulin-like growth factor 1): ISO PMID:18202785
- Il10 (interleukin 10): ISO PMID:22462754
- Il13 (interleukin 13): ISO PMID:23969075
- Il16 (interleukin 16): ISO PMID:17431659
- Il17a (interleukin 17A): ISO PMID:20506642; ISO PMID:21091665; ISO PMID:29311948
- Il17f (interleukin 17F): ISO PMID:29311948
- Il1a (interleukin 1 alpha): ISO PMID:17638785 | susceptibility, ISO PMID:12752325
- Il21 (interleukin 21): ISO PMID:29311948
- Il22 (interleukin 22): ISO PMID:29311948
- Il5ra (interleukin 5 receptor subunit alpha): ISO PMID:12752323
- Il9 (interleukin 9): ISO PMID:15007348
- Itgal (integrin subunit alpha L): ISO PMID:11593541
- Jun (Jun proto-oncogene, AP-1 transcription factor subunit): ISO PMID:19158123
- Kdr (kinase insert domain receptor): ISO PMID:12515274
- Kitlg (KIT ligand): ISO from CTD PMID:15813808
- Lepr (leptin receptor): ISO PMID:20422702
- Mbl2 (mannose binding lectin 2): ISO PMID:19593977
- Met (MET proto-oncogene, receptor tyrosine kinase): ISO PMID:16982975
- Mmp1 (matrix metallopeptidase 1): ISO PMID:23064462
- Mmp2 (matrix metallopeptidase 2): ISO PMID:23064462 | treatment, ISO PMID:21305560
- Mmp9 (matrix metallopeptidase 9): ISO PMID:23064462 | disease progression, ISO PMID:23987197 | susceptibility, ISO PMID:19958602
- Muc5ac (mucin 5AC, oligomeric mucus/gel-forming): ISO PMID:15715404
- Nos2 (nitric oxide synthase 2): ISO PMID:12762002; ISO PMID:18714530; ISO PMID:20554417
- Nos3 (nitric oxide synthase 3): ISO PMID:15942806
- Pde4d (phosphodiesterase 4D): ISO PMID:24142618
- Plaur (plasminogen activator, urokinase receptor): ISO PMID:21711960
- Pon1 (paraoxonase 1): ISO PMID:23238704
- Ppp1r9b (protein phosphatase 1, regulatory subunit 9B): ISO PMID:18391768
- Ptgdr2 (prostaglandin D2 receptor 2): disease progression, ISO PMID:36466917
- Ptgs1 (prostaglandin-endoperoxide synthase 1): ISO PMID:16517580
- Ptgs2 (prostaglandin-endoperoxide synthase 2): ISO PMID:16517580
- RT1-Ba (RT1 class II, locus Ba): ISO PMID:10718431 | susceptibility, ISO PMID:16890076
- RT1-Bb (RT1 class II, locus Bb): ISO PMID:10718431 | susceptibility, ISO PMID:16890076
- RT1-CE13 (RT1 class I, locus CE13): susceptibility, ISO PMID:18922348
- RT1-Db1 (RT1 class II, locus Db1): ISO PMID:10718431
- Slc2a10 (solute carrier family 2 member 10): ISO from ClinVar PMID:17935213
- Sod1 (superoxide dismutase 1): ISO PMID:16540901; ISO PMID:23921602
- Sod2 (superoxide dismutase 2): ISO PMID:23921602
- Sod3 (superoxide dismutase 3): ISO PMID:16540901
- Stat3 (signal transducer and activator of transcription 3): ISO PMID:22959364
- Tgfb1 (transforming growth factor, beta 1): ISO PMID:12761968; ISO PMID:18423831; ISO PMID:23406597
- Tlr2 (toll-like receptor 2): ISO PMID:15836755
- Tlr4 (toll-like receptor 4): ISO PMID:23157229
- Tlr7 (toll-like receptor 7): ISO PMID:23157229
- Tnc (tenascin C): ISO PMID:12916355
- Tnf (tumor necrosis factor): ISO PMID:17638785
- Tnfrsf1a (TNF receptor superfamily member 1A): ISO PMID:19095579
- Tnfrsf1b (TNF receptor superfamily member 1B): ISO PMID:19095579
- Tslp (thymic stromal lymphopoietin): ISO PMID:20924287
- Vegfa (vascular endothelial growth factor A): ISO PMID:12761968

Further genes annotated to more specific terms (5):
RT1-Da, Ltc4s, Wfdc2, Ptger2, Tbx21

Disease: Nasal Polyps
Focal accumulations of EDEMA fluid in the NASAL MUCOSA accompanied by HYPERPLASIA of the associated submucosal connective tissue. Polyps may be NEOPLASMS, foci of INFLAMMATION, degenerative lesions, or malformations.
Identifier: DOID:9001472
Synonyms: Nasal Polyp; Nasal Polyposis
Parent terms: is a nose disease; is a Polyps
Child terms with annotated genes: bronchiectasis and nasal polyposis (1); asthma, nasal polyps, and aspirin intolerance (4); Asthma and Nasal Polyps (1)
